# formate dehydrogenase complex

Organism: Homo sapiens
Source: Harmonizome dataset COMPARTMENTS Text-mining Protein Localization Evidence Scores
Set type: cellular component
Association: protein-cellular component associations from automated text-mining of biomedical literature
Measurement: association by text-mining

An enzyme complex that catalyzes the dehydrogenation of formate to produce carbon dioxide (CO2). (Gene Ontology, GO_0009326)

Genes (27):
- ADH5 (alcohol dehydrogenase 5 (class III), chi polypeptide)
- UBR5 (ubiquitin protein ligase E3 component n-recognin 5)
- SELENOS (selenoprotein S)
- HADHB (hydroxyacyl-CoA dehydrogenase trifunctional multienzyme complex subunit beta)
- XDH (xanthine dehydrogenase)
- SUOX (sulfite oxidase)
- CPSF4 (cleavage and polyadenylation specific factor 4)
- KIR2DL3 (killer cell immunoglobulin like receptor, two Ig domains and long cytoplasmic tail 3)
- KIR2DL1 (killer cell immunoglobulin like receptor, two Ig domains and long cytoplasmic tail 1)
- CLEC3A (C-type lectin domain family 3 member A)
- CYP20A1 (cytochrome P450 family 20 subfamily A member 1)
- CLEC2B (C-type lectin domain family 2 member B)
- TALDO1 (transaldolase 1)
- CLEC10A (C-type lectin domain containing 10A)
- MSX1 (msh homeobox 1)
- MMP12 (matrix metallopeptidase 12)
- DHX9 (DExH-box helicase 9)
- TKT (transketolase)
- GPX5 (glutathione peroxidase 5)
- GPX4 (glutathione peroxidase 4)
- DAO (D-amino acid oxidase)
- GPX1 (glutathione peroxidase 1)
- AP1M2 (adaptor related protein complex 1 subunit mu 2)
- AP2M1 (adaptor related protein complex 2 subunit mu 1)
- CAT (catalase)
- CRYZ (crystallin zeta)
- NDUFA1 (NADH:ubiquinone oxidoreductase subunit A1)
